Organism: Homo sapiens
Source: ChEA3 tissue library, cervix
Content: genes co-expressed with the factor in samples of this tissue

Co-expressed genes (300):
SLC18A2, GSTM5, NCK2, RPL23AP32, ADHFE1, CELF6, CTXND1, RP11-248C1.3, THSD7A, PABPC5, FAM25BP, UBE2Q2P1, LDB2, MTURN, SSPN, DDIT4L, RAI2, SCN3A, FAM25A, TMEM26, ZFP90, XYLT1, SLC1A7, PRKG1, PODN,
NEFL, RPS4Y1, RP11-815J4.6, ABCB4, TRIL, GOLGA8VP, NXF4, ASXL3, CLSTN2, RP11-611L7.2, CLVS2, IDS, ZNF137P, MOCS1, HOXA9, RNASE4, FAM90A26, GDF7, PABPC1P4, DAAM2, SRP54-AS1, ZNF32, CCDC181, STON1-GTF2A1L, APBA1,
IQSEC3, SBSN, LMOD1, RP11-903H12.5, GLUD2, PRICKLE2, AMD1P1, YTHDF3, ERICH2, ARHGEF25, LGR5, BAALC, IGSF22, RPL23AP49, IQUB, CD27, ZCCHC18, RP11-748H22.1, OR10AB1P, SLIT3, ARSL, FXYD6, RASGRF2, DPT, KIZ,
UCHL3, HSD3BP5, SYT9, CBR3, THBS4, RP11-204M4.2, ZCCHC12, P2RY1, ATE1OSP, FREM1, REP15, CILP, SPINK7, PEG3, NKD1, ERLEC1P1, DES, ADH1A, DIRC3, ADIRF, RIMBP2, HSD17B6, TEX26, RP11-266K4.1, TPTE2P1,
EVX1, CA3, KCNJ8, DPYS, PTCHD3P1, FAM228A, RP11-301M17.1, WFIKKN2, SPTLC1P1, RASA4DP, TNNI3K, RP11-848P1.9, RP6-24A23.6, GRM5, PRSS3, AC027612.6, TMEM229A, ADGRL3, BBOF1, RP11-453E17.3, IRAG1, LINC02881, MALL, AC010547.9, FER1L6,
FIGNL2, OR2C3, RP11-89K11.1, FLG, TP53TG3D, CHL1, LAMA2, ACSM1, SMIM10L2B, FAM90A1, ADCY4, SAA1, RP11-1223D19.2, CAPN3, TEX21P, RP11-211N8.3, GLYATL1P2, NTF3, ACSM5, SPON1, TRIM26BP, NPIPA8, CSNK2A3, RP11-611O2.3, OR1H1P,
ADAMTS19, ENPP7P10, UBE2Q2P16, ACTG2, OR5BA1P, ETNK2, WEE2, SCAMP1, PLAC9, AC098826.5, CTD-2666L21.1, SEC16B, RP11-522B15.6, LCE3D, CCDC85A, H3-7, UGT2B7, ZNF729, OR7E101P, DEFB109D, HSD3BP4, GPAA1P1, CDX1, FMO2, SMIM10L2A,
TPBGL, TSPEAR, FTCDNL1, RP11-182J1.14, ADH1C, GUCY2C, AC055876.1, HMGN2P15, AC108938.5, TMEM191A, OR2A9P, LAMP5, STARD5, PGBD4P3, FGF14, HOXB2, RP11-848G14.2, CYP4F25P, RP11-307N16.6, RP11-119J18.1, RP11-262H14.11, OR2A1, RP13-228J13.10, ZNF550, FAM90A24,
RFLNA, CSPG4P5, AC092835.2, PPP1R2P4, RP11-73B2.6, RP11-294C11.11, ZNF423, RP11-113C12.4, ENPP7P5, RP11-100G15.10, SYT14P1, TDH, ERICH6, AC093724.2, RAB44, BMS1P21, ZNF705A, CDR1, AC244489.1, RP11-369J21.13, LINC02572, GXYLT1P4, KRT2, H3P4, HNRNPA1P62,
FAM90A2P, TMEM260, MIPEPP3, INHCAP, TSSK1B, FXYD2, CYP2G1P, GCSHP3, HSD3B1, CPO, DEFB109A, GLUD1P6, RP13-33H18.1, AC096579.13, AC090958.5, RP11-885B4.2, TRBV27, RP11-553K23.2, RP11-65B7.2, SAA2-SAA4, OR52V1P, SNRPCP3, ANKRD62P1, DEFB109B, OR5AH1P,
RP11-15B24.3, DLGAP2, FAM25G, NBPF7P, SFTA2, CH17-13I23.3, MGAM2, RP11-475I24.9, MRPS31P4, RP11-844P9.2, UBE2Q2P11, UBE2L4, UBE2Q2P6, MUCL3, NBPF26, GPR79P, APOD, GS1-259H13.13, RPSAP41, ZNF727, OR2A20P, MYCN, NCOR1P1, FXYD6-FXYD2, PKHD1L1,
MTTP, PTP4A1P6, FAM90A12, AC018735.1, CYP2U1, ACR, MUC22, PRSS2, CLDN34, OR4N3P, PPP1R2P2, RP11-382B18.5, CTD-2285G11.1, GOLGA8M, RP11-433C9.3, CADM3, ACSM5P1, TMEM238L, RSU1P3, UGT2A3, REG3A, NRXN1, ACOT6, NUS1P2, MRPL42P4

Transcription factor: ZNF404 (zinc finger protein 404)
